# TORC1 complex assembly

Organism: Danio rerio
Source: Gene Ontology annotations
Aspect: biological process
Evidence codes: IEA electronic annotation

The aggregation, arrangement and bonding together of a set of components to form a TORC1 complex.

Genes annotated directly (2):
- traf2b (Tnf receptor-associated factor 2b): involved in, IEA
- traf2a (Tnf receptor-associated factor 2a): involved in, IEA

Identifier: GO:1905669
Synonyms: nutrient sensitive complex assembly; nutrient sensitive complex formation; rapamycin and nutrient-sensitive TOR complex assembly; rapamycin and nutrient-sensitive TOR complex formation; TOR complex 1 assembly; TOR complex 1 formation
Parent terms: is a protein-containing complex assembly
